# GOBP_POSITIVE_REGULATION_OF_CARTILAGE_DEVELOPMENT

Organism: Homo sapiens
Source: MSigDB 2026.2.Hs, GO biological process

positive regulation of cartilage development

Members (27):
- ACVRL1 (activin A receptor like type 1)
- BMP1 (bone morphogenetic protein 1)
- BMP10 (bone morphogenetic protein 10)
- BMP2 (bone morphogenetic protein 2)
- BMP4 (bone morphogenetic protein 4)
- BMP6 (bone morphogenetic protein 6)
- BMPR1B (bone morphogenetic protein receptor type 1B)
- BMPR2 (bone morphogenetic protein receptor type 2)
- GDF2 (growth differentiation factor 2)
- GDF5 (growth differentiation factor 5)
- GDF6 (growth differentiation factor 6)
- HOXA11 (homeobox A11)
- LOXL2 (lysyl oxidase like 2)
- MDK (midkine)
- PKDCC (protein kinase domain containing, cytoplasmic)
- POR (cytochrome p450 oxidoreductase)
- PRKG2 (protein kinase cGMP-dependent 2)
- PTGER1 (prostaglandin E receptor 1)
- SCX (scleraxis bHLH transcription factor)
- SMAD3 (SMAD family member 3)
- SMAD7 (SMAD family member 7)
- SOX5 (SRY-box transcription factor 5)
- SOX6 (SRY-box transcription factor 6)
- SOX9 (SRY-box transcription factor 9)
- TAPT1 (transmembrane anterior posterior transformation 1)
- ZBTB16 (zinc finger and BTB domain containing 16)
- ZNF219 (zinc finger protein 219)

Exact source: GO:0061036
